D-mannose binding
Caenorhabditis elegans, Gene Ontology annotations

Binding to mannose, a monosaccharide hexose, stereoisomeric with glucose, that occurs naturally only in polymerized forms called mannans.

Identifier: GO:0005537
Parent terms: is a monosaccharide binding
Aspect: molecular function
Evidence codes: IBA biological aspect of ancestor

Genes annotated directly (2):
- ile-1 (L-type lectin-like domain-containing protein): enables, IBA
- ile-2 (L-type lectin-like domain-containing protein): enables, IBA
